Gene set: PMC7924042 F6
Species: Homo sapiens
Database: Enrichr library PFOCR Pathways 2023
Study: PMC7924042
Set type: genes read from a pathway figure of a published paper
Resource: https://pfocr.wikipathways.org/

Genes (30):
- TFEB (transcription factor EB)
- CDK4 (cyclin dependent kinase 4)
- JAK2 (Janus kinase 2)
- INS (insulin)
- GRB10 (growth factor receptor bound protein 10)
- PTEN (phosphatase and tensin homolog)
- SMAD2 (SMAD family member 2)
- PIM1 (Pim-1 proto-oncogene, serine/threonine kinase)
- VCAM1 (vascular cell adhesion molecule 1)
- CCN2 (cellular communication network factor 2)
- TF (transferrin)
- BCL2 (BCL2 apoptosis regulator)
- STAT1 (signal transducer and activator of transcription 1)
- ICAM1 (intercellular adhesion molecule 1)
- CASP3 (caspase 3)
- TRF
- SELE (selectin E)
- BAX (BCL2 associated X, apoptosis regulator)
- PDK2 (pyruvate dehydrogenase kinase 2)
- SMAD3 (SMAD family member 3)
- STAT3 (signal transducer and activator of transcription 3)
- MMP2 (matrix metallopeptidase 2)
- IGF1 (insulin like growth factor 1)
- FOXO1 (forkhead box O1)
- EGR1 (early growth response 1)
- THBD (thrombomodulin)
- PDK1 (pyruvate dehydrogenase kinase 1)
- DAO (D-amino acid oxidase)
- SMAD4 (SMAD family member 4)
- INS2
